Organism: Homo sapiens
Source: TFLink, small- and large-scale evidence (part 3 of 4)

Targets, continued:
GIN1, MTRFR, TTC22, ANKRD11, GPX7, ITGB6, RHEX, PRELID1, ZNF587B, FAM43B, GNB3, TMSB10, CRIPT, CPXM1, NDUFS6, WDR44, PFKFB2, ALPP, MRI1, C19orf47, DCP2, RAB3GAP2, NEK7, KLHL7, KLRK1,
FAM194C, CSAD, ZNF385A, ELAPOR2, RNF121, KDM6A, COA8, PDIK1L, DYRK1A, GDPD1, ZNF675, WDR24, SLC43A3, PSMB7, MEF2A, GPBP1L1, TGIF2, PPP1R42, ZNF530, PIK3CB, EEIG1, ELOVL7, TREX2, PIGB, UBL7,
TTI1, MED22, TMEM52B, PGAP2, GRB7, BDH2, SZT2, PJVK, KLHL6, PDLIM7, RAB5IF, ZNF57, PARP8, TMEM59, RELL2, GLIS3, KDM5A, AZIN1, SMYD4, SYNGR1, DIP2A, KDM5C, NICN1, CD52, FAM32A,
NAA60, GTSF1L, INSRR, ISG20L2, CPSF7, OXT, FBXO48, ZNF552, ANTXRL, SPNS1, POLE2, ESRRA, SLC46A1, CALHM1, SMG7, NDUFB9, ZNF366, F5, NUP54, RANBP2, C8orf82, CRAT, UGCG, ZYG11A, PMS2,
PARS2, URI1, CFAP97D1, NRSN2, TSHZ1, FLNC, DNAJB5, KATNBL1, PICALM, KIR3DX1, RCOR3, NR1D1, ABHD12, PDP2, PAAF1, RPN1, PYROXD2, SLC68A1, VAV1, MCM2, FBXO43, CDKN3, DPM3, SERPINB8, RBM7,
JMJD7, SRP54, ABHD17C, KDELR3, GAN, IGKV2D-24, PTPRE, LTN1, KIF3A, HCFC2, IL15RA, PHKB, RPA2, ACSL1, CBLIF, GFUS, NOP14, CCT2, ATAT1, GNL2, TMEM248, PGAP4, SRC, HEXB, DYNLT4,
PTAR1, POLR2J, CCDC152, PXN, GLTPD2, MRPL54, PRR14L, SIAE, EIF2S2, NAAA, SSH3, STK26, POLR1D, AGRN, ZRANB3, SYNGAP1, ORAI2, CCND3, HSF2BP, DRG1, MDGA1, MAP2K1, PCGF1, HPS3, HMX3,
TCF7, APMAP, CCDC51, RASSF1, ACER3, ATP6V1C1, DPAGT1, ADRM1, TGFBRAP1, PRR34, SYNPO2L, ROGDI, HES1, WRAP73, CASP8, NDUFV1, RSBN1L, ZNF664, GATAD1, MPI, BMP8A, MMAA, B3GALT6, RELA, NCBP3,
ITGB7, HECTD4, TLE2, PPT2, ATF7, TMEM63C, AEBP2, CDKN2D, TRAJ21, ZCCHC24, MRPL45, CHI3L1, MBTPS2, COPS2, PPOX, BHLHE22, TACO1, CFLAR, RASL11A, TMOD1, GNPTAB, EIF5A, SUV39H1, PRDX1, RNPEPL1,
SMAD3, N4BP2L2, GLRA1, RIMBP2, FAM217B, ATP5F1B, HPS5, FAM184A, NIPA1, KLHDC8B, SREK1IP1, CSNK1G2, ENTPD7, UBE2O, ZNF623, HLX, OPRL1, ZNF621, SUCLG2, PKD1L1, DAB1, TNS4, C18orf32, DNAAF4, LRRC14,
TMEM145, NEURL1, PELI3, FLVCR1, PXT1, HGH1, ALDH6A1, KCTD6, KCNE3, PPP5D1P, GRID1, TGIF2-RAB5IF, CLIC5, KGD4, KDM3B, PPP1R3C, VMA21, PACC1, DNAJC24, VPS50, DGUOK, VSIG10, BCAT1, EVA1A, RAB34,
C2CD2L, RNFT1, COPS4, MTRNR2L4, MFSD2A, PRDX6, NCR2, RPS19BP1, EDRF1, ZFP64, WDR11, RMC1, ZDHHC22, FAM53A, AFF1, DNAJC12, FBH1, CHFR, BTD, ACAP1, MS4A6A, IGKV2D-28, GLMP, NUDCD1, PDLIM4,
TRMT10A, FDFT1, SCAF4, KRT17, CDKL2, TIPARP, MAP3K3, ARAP2, DNASE1L2, UNC93B1, DENND1B, FLT3LG, HPF1, STXBP1, VPS54, CD4, OR5M3, SLC12A4, ZBTB47, ASB8, EXOSC6, DET1, USP33, KLF13, WDR48,
HSPB8, NKIRAS1, TAF1A, GFI1B, CCR3, RNF7, CCRL2, RMND5B, TUBB, BICD1, KLHDC4, ADAP2, CTNND1, CXXC1, FAM167B, PHB1, ATR, ZNF562, OXNAD1, CIMAP3, CD2BP2, ZNF507, OGFOD1, APEH, CHPT1,
PIGL, FAM218A, PRSS21, TTC24, NBAS, P2RX1, RCOR2, TOPORS, PPP1R8, PPP1R36, SBNO1, AIPL1, RAD51AP2, YTHDF2, GALNT2, FGFR3, VPS37D, THEM6, SGO1, S1PR1, SYDE2, RIC8A, SHQ1, NYX, MZT1,
GHRHR, CTDNEP1, MAP1LC3A, TRIM29, TMED8, BCL3, GPR180, NUDT9, THOC3, ZNF491, GINS1, GSK3A, FERMT2, PTRH2, SMCO4, EHBP1L1, PALB2, ZNF248, DGLUCY, NEK8, SLC27A1, MMADHC, LPAR1, ARID3B, ZNF770,
DDX11, FASTK, RPS10-NUDT3, TP53BP2, SERTAD3, ADAT1, RNF212, PRSS48, YJU2, MAP3K7CL, ZNF260, CARD10, CCDC87, ALG10B, AGA, GH2, FARS2, ETV2, PUS3, MAP3K7, ECI2, RNH1, KBTBD4, AP2M1, MRPS10,
LEF1, LDHA, IL5, NEUROD2, KRTAP4-5, NET1, SOX6, MRPL49, PHLPP2, SC5D, PHF10, ELOB, RUNDC3A, CIDEC, RAP2B, PQBP1, MRPS24, NFKBIE, CDC6, IGLV3-27, APC2, KRIT1, PPP1R3B, TRAJ46, MBTD1,
SNRPB, RAB1A, RBM45, TTLL4, SLC35A2, HMGN3, SPTBN5, SLC22A15, LARP1, SDCCAG8, TOGARAM1, CCDC122, DYM, ASH1L, ARL2BP, ZNF878, BAP1, UQCC5, IRF8, PPP6R3, SEC22B, CD209, DNAJC8, CATSPERE, NAA30,
A4GALT, APOBEC3A, PTK2B, ZNF558, JADE2, PAM16, SRI, INF2, TSPAN16, ENTPD5, FCHO2, FAM229A, NUCKS1, THSD7A, RPAP3, SEMA3G, MAST2, SDC1, DHX38, NDUFS8, ACTR5, WSB2, HES7, PTMS, MTCL1,
RPUSD4, MYO10, FRMPD1, KRCC1, EBI3, ERP44, TMEM126A, ITPKB, ZNF525, POLL, STAT6, RBBP4, ZNF497, RAVER1, TASOR2, FUBP1, GOLGA4, PCSK4, SGSM2, TTC13, NUP42, ZACN, FAM185A, RP2, IQCE,
RARA, CELF1, S100A4, PSPC1, EMG1, GPR135, CCPG1, TYW5, FMO2, PRKAB2, RIPK1, DUSP13B, SMIM38, BEND6, BRPF3, TOP1, RSPO2, PSEN1, PHKA2, CCR5, EFNA1, CASKIN2, PDCL, IQANK1, RCN3,
TOR1A, HMGB3, RHOF, RAD51D, ACAD11, TAF1B, ZBTB26, CDC42, KCNH1, PPP4R3A, PADI2, CNGA4, ARHGAP5, POMK, TMEM187, CCDC82, ABCA3, ZFPL1, TEX48, TC2N, EXOSC4, MED20, KCNK9, XPA, PMAIP1,
CEP131, C2CD2, TRRAP, RAB11FIP5, INTS4, PRAG1, POU2F2, XPO7, MISP, AURKB, ANKRD33B, MTF1, RPS12, MEX3B, ALCAM, PGM1, EEF1E1, ISY1, RNASEK-C17orf49, STK11, TRAJ28, NT5E, LRATD2, PLAAT2, FADS3,
NUDT6, DCPH1, ADAM9, BRWD1, NGLY1, NT5DC4, RPS18, FAM177A1, SEPTIN8, CD83, APAF1, EPRS1, KMT2C, DDA1, PDPK1, PREP, KLHL10, UFSP2, RBMS3, ZKSCAN5, CRTAP, SIK3, CTSA, KLHL2, DUT,
HES5, BOC, PKIA, TUBG2, DEPDC1, RTCB, SLC35F1, USP53, ACTR2, GDF5, BUD31, PGBD2, TBC1D22B, ATRX, QTRT1, ENG, MAP3K13, NLK, SCNN1G, LZIC, PTDSS2, CCR2, CCR8, SNAP29, SYCE3,
VPS37C, TESK2, CEACAM19, TIMMDC1, PRKCH, TNFRSF14, BMP2, CLN3, GEMIN4, ZNF32, FAAP20, MLC1, RASSF5, LRRIQ3, CPPED1, ASPH, LHFPL1, RINL, PLD3, DDX60, MZB1, GADD45G, POP5, HYAL2, GABPB2,
LRPPRC, SPART, STX4, CFAP20DC, SOD2, SRSF6, KLC1, DHX57, SHBG, ANKRD39, GRINA, SMIM10L1, ARL8B, TTC32, TSNAX-DISC1, ADGRB2, CMC2, KRT73, IFT122, IPO4, MYO5A, MUSTN1, TRIM33, MLF2, MORC3,
FKBP7, PRKAG2, PLPP6, SERPINE1, GLG1, SSR3, ANGEL2, PTH2, SEC14L5, TRAJ54, NFX1, OLFM2, ZNF44, EIF2B4, MTMR10, UQCRB, TMTC4, TSC1, EPHA3, CLDND1, CHTOP, STAM2, AP2A2, NIF3L1, ZNF706,
ZNF792, KLHL23, CILK1, H2AX, JRKL, TMEM106C, SPC24, MEGF8, ITGA5, SCD, HES4, PGP, KRT85, ATXN1L, CCDC174, TWNK, PRKACB, SERAC1, NADK2, PTGIS, TECPR1, ZNF467, ATP6V1G2, APOOL, MTHFR,
H2BC5, SAV1, LGALS8, HEATR6, TNFSF12, TRIM27, GCGR, RABAC1, KCTD11, MED13, ZNFX1, FBXL19, SCT, TXN, GPATCH2L, ADORA2A, CDCA7L, SLC12A3, MBNL1, CCT8, QPCTL, TOB1, ATP6AP1L, DCAF8, XRRA1,
SLC25A32, DENND4C, IFNA1, MYDGF, ZNF609, BTG2, PPP4R2, FCN3, VTA1, NF2, WNT2B, AMD1, TNFRSF17, CLCA2, CDADC1, ACBD6, SNX15, MRM3, ACAA1, HIPK3, RASGRP1, SARDH, G0S2, SPI1, SPC25,
NIPA2, FCER2, TMEM256, LRRC41, HNRNPH3, PIK3R6, CDX1, TALDO1, IQGAP2, SRD5A3, PTGER4, KPNA5, NCDN, TMEM167B, MTSS1, HASPIN, EXTL2, PGBD1, CCDC62, RAD9A, INCENP, ACOT4, DNMT3A, MEIG1, KMT5A,
GRIN2D, PIK3IP1, KIF4A, TUBB6, MROH6, SLC35B3, TMEM160, RASGRF2, NONO, HOXB6, DDX42, NPPC, ADAMTSL4, MT1X, VAMP5, ZNF580, C20orf203, TYR, MPPE1, PEX14, HECTD1, EPOP, TBL1XR1, TFAP4, APOLD1,
SFXN2, TMA7, ADSL, THSD4, PDIA5, PLSCR2, ZFP30, METTL9, GALC, LHFPL6, MET, APOC3, LGALS3, AGO4, ZNF680, BANP, MCM9, TMEM39A, CDK5R2, NFATC3, NSUN7, SLC34A1, NDRG3, TTBK1, ZFP1,
CCDC92, UBXN2A, MTA2, NFATC2IP, CLASP2, ERMP1, SNRNP200, TAF2, TMX4, KIF19, ZNF576, LOC402624, EIF2S3, PHACTR4, ETV3, SYNGR2, METAP1, LARS2, ZBTB21, SDF2, GFOD1, MYO9B, LIPA, CCDC88A, FANK1,
SIPA1L1, R3HDM4, HEMK2, SNX8, TRAJ25, PLEKHA4, PISD, ATXN7L2, TLN2, ADAMTS1, ZNF771, MGAT3, BRMS1L, FAM24B, TMEM175, UQCR10, OXSM, CLPSL2, STK4, ALG9, YIPF4, PRMT9, CARNMT1, HDGFL2, ZBTB8A,
RHBG, FLNB, RFXANK, ATL2, PHF23, RPS6KA2, PNISR, FBXL22, SENP7, ZWILCH, IGLJ2, TRNAU1AP, TAPT1, NAT9, AGMAT, CD93, BRSK1, GAS7, CDK9, DIP2C, UBE2F-SCLY, TNFRSF10A, U2AF1L4, TIFAB, PCNT,
TCHP, MANBAL, DTWD2, NRCAM, CCDC142, GNAT2, PRKCI, XRCC2, S100A10, ACTR3C, EDA2R, CCDC197, SIGLEC9, ZSWIM2, LEPROT, MRPS30, IGLV5-48, GRAMD4, UBB, SLC75A1, APBA1, AARS1, DSG2, RTN2, ZMYM3,
ZCCHC17, FFAR2, TIMM23, LAIR1, URGCP, NUMA1, GIMAP6, FNIP1, DENND1C, ABCB6, FCGRT, GLIS1, DMPK, ATP5F1C, G3BP1, P2RX7, AIG1, PDE4D, GPS2, COA4, DOK4, GEMIN2, HEMK1, SLC25A39, C20orf96,
PAIP2, TNFRSF1A, SNTB2, EFEMP2, C11orf24, FTHL17, IFT74, PIP4P2, KRT79, VWA8, RPRD1B, TMEM139, IRAK1BP1, ARHGDIB, B3GNT2, SORBS2, MBD6, RBM41, FMNL3, ULK3, DDX10, ADAM10, STARD9, CRYGN, CCL4,
TRIM46, TMEM70, NPFF, IGF2BP2, SEC23A, TCEANC, ADAMTS7, RHCG, NCAPH, DTD1, ILF3, ZNF592, BCL11A, C12orf76, SPARC, CEP126, PLXDC2, CERCAM, LBR, ARVCF, ADPRHL1, TBC1D16, NCK2, PRTFDC1, STAT5B,
MARS2, TESPA1, FAM204A, GABPB1, ABAT, NRXN2, ARF1, MARCHF10, PARP1, CLIP3, FAM219A, CENPA, NEK4, GOSR1, PSMB9, NOS1AP, ANKRD13C-DT, MAPKAPK2, H2BC21, HDAC1, IGLV3-10, NOAZFP, ZKSCAN1, SELENOW, CD151,
NAXE, UAP1, SPEF1, DPY19L4, TGM7, TMIGD2, CASP2, RRM1, PGLYRP4, SUV39H2, KCMF1, ACLY, KAT6A, NEMP1, TRAF3IP2, ELANE, IL11RA, YBX3, FCHSD2, WASHC2A, ZNF326, SLC48A1, RPL26L1, LDLRAP1, SH2D5,
MATK, PTRH1, CDPF1, EDN2, ZNF74, RGS12, IRF2BP2, KDELR1, TMEM9, TCF25, TRDV2, ABCB7, RIPPLY1, MAU2, BORCS7, ROM1, MED15, BRK1, CCL3L1, EIF3F, NUDT13, CD200, LRRC20, TCEAL8, ATP5MK,
LYSMD4, SNX22, SAE1, CENPB, ARFGEF2, CNPY1, DSCC1, VDAC2, RPL17, CHPF, TGFA, KPNA4, NEK11, HAMP, TRIOBP, ATP6V1G1, FABP5, TPCN2, MUC1, DNAI7, ACKR3, UVRAG, RERE, SEMA6C, LRRC42,
CNOT6, SLC11A2, ALDH3A2, DCBLD2, PALD1, OGDH, PRXL2B, PCP2, BTG1, GPBP1, C12orf57, LRRC24, FMO5, CCDC6, NAA20, GSKIP, THAP3, DPYD, RMP64, KIF5B, MBD1, ABITRAM, TMEM43, UBA1, KCNE4,
CLTC, TBC1D7, DHX35, HAGHL, COX5A, BLVRA, ZNF322, KCNJ2, TCF12, H2BC12, DNAJB11, PGM2L1, XIRP1, TPRN, ACP2, LCTL, ZNF276, SLC17A5, LYST, CNGB1, ANKMY1, EXOC5, SYN3, CBLL1, SH2B3,
NPC1, ZNF799, LDLR, HIKESHI, MAPK14, WDR97, TRIP11, KAT14, LIN54, IRGM, TBCE, GRAMD2A, ZFP62, BFSP2, E4F1, PARG, ECHS1, CWF19L2, CNP, EPN3, KATNB1, LEMD1, PPP1R18, PTPN13, ATF3,
PSMC5, COA1, PER3, ZBED4, NUDT4, CAMK2N2, ABCF2, ARL15, SNAP47, ZNF629, TRIP10, SFSWAP, TRAPPC1, PHYH, BFAR, STK24, BOP1, ADCK1, ATF6, TSPYL2, PDE1B, TMEM186, EXOC3L1, MRPL16, PPP1R13L,
BLTP1, ARL13B, BUD23, SLC22A7, CLNK, RRAGB, RITA1, RPS6KB2, IFNB1, FGF1, STK32C, DSG4, MROH8, EMC9, DRC10, SHISA5, IRF7, ZPBP2, TRIM8, DCAKD, LCN12, MAP9, DNASE1, KIF23, TPD52L2,
SMAD7, C22orf23, HECTD3, ATRAID, PCGF5, BORA, GATA6, MTHFD2, UBL4A, DRD1, DEF6, AP2S1, PSKH1, SLC2A5, SIRT3, MAP1A, KBTBD2, HAGH, TRDMT1, SNUPN, PI4K2B, ZNF134, WHRN, GIMAP2, DDX50,
CEP250, DCBLD1, VPS4A, PUS1, TMED7, MYO15B, CXCR3, SLC9A1, UNC5CL, CDC20B, CD74, CCND1, SGPP2, CEP350, ZKSCAN8, HACD2, RAD23B, GSN, C19orf44, KCTD10, KRABD4, RDH14, PPAN, EGFL8, ATP5MC1,
ATP6V1G2-DDX39B, EIF4ENIF1, RRS1, CLN8, CCDC107, OSBPL6, ZNF318, HIBADH, MSH2, NEMF, PUS7L, UBL4B, RNF20, JARID2, MSGN1, SAPCD2, ZNF696, OR1I1, VGLL4, VASP, BTK, LCMT2, TATDN1, SEC24B, PIP5KL1,
RPS27A, NQO2, DACT3, BCKDHB, GABRA6, AJUBA, H2BC13, TKFC, NR2C2AP, PAM, DPYSL2, HSPBP1, CYP46A1, LRTM1, NOM1, RAPGEFL1, BRIX1, MYRIP, TMEM52, KCTD21, NKIRAS2, SFN, CREB3L4, FOXO3, PRKCE,
NDC1, SEC61B, UNC79, TEDC2, SVIP, CCNL1, MAN1B1, RAB15, DENND6B, DCTN4, SETBP1, SELENOK, ITGB4, DHX37, IGF1, SRD5A1, VCPIP1, ARHGAP11B, SRGAP1, PRKD3, DLG5, LRIF1, GMEB1, MYORG, ETFRF1,
FRAT1, DCAF10, DDR1, MED25, NAA35, COL5A3, LIPT1, ARPC3, H2AC11, AKAP13, PPP1R17, ANAPC16, FGF2, KCNK13, KLHL24, ARL5A, ITGA4, SCAMP2, GNPDA1, BAIAP2L1, CREB3, DHPS, TRAIP, ANKRD42, NDUFA2,
SOAT1, CRTC2, TSPAN17, METTL6, DAP, METTL13, NLRP3, TBC1D9B, IFI44, CCDC9, CNPY3, RNF138, RAB29, ALG5, ADCY4, C1orf232, ANKLE2, EMD, THAP12, HTR5A, RBM26, MFSD8, MRPL4, NUFIP1, TMEM117,
PKP4, NDUFA8, SAXO4, FERMT1, P2RX5, DUOXA2, PALM3, ECHDC2, MPV17, BLZF1, RGP1, ACTL6A, KRT74, BAALC, RECQL, TFEB, HLA-C, EMSY, IL12A, SPDYC, PRPS2, HHEX, GLIPR1L2, RFTN1, CARM1,
SLC4A5, WDR5B, TSSK6, TMTC3, TRIM3, EMC6, TTC33, C12orf43, ST6GALNAC6, IQCF6, USP3, LDB1, GNL3, TYMS, ERCC6L2, MYC, GPCPD1, TEX38, MRPL15, LENEP, PSMG4, WDSUB1, GALNT8, PERP, PENK,
TNS3, PLCL1, MAS1, PAK4, ASB10, NLE1, TUBGCP6, TUBA8, SLC4A1AP, SLC25A5, SMAD2, PTPN2, SLC37A1, ARF6, DDX55, H2AC14, TSC22D3, TBPL1, SLC2A4, TXNDC12, EPB42, PINLYP, KLHL25, TMEM140, MEIOSIN,
EXOSC9, ELF3, UBE2Q1, CYB5R1, ALOXE3, CACNB1, ACVR1, ZNF678, SON, STK40, POLR3D, SLC35A1, ZBTB17, TMEM135, RWDD2B, POLE4, ETV4, NUP98, ITGAE, FAU, GPRC5B, NUP93, SDF4, KLRD1, LHFPL2,
CDCA7, DNAJC25-GNG10, ATP6V1A, ZNF280A, MNS1, PTH2R, PBX2, CA13, LCMT1, JDP2, MTMR11, STK16, CEBPA, BAIAP3, TDRD7, MMAB, RBM15B, WWOX, ACOT8, GCNT2, SLC38A1, GRIN1, EIF2B2, GEMIN5, LIMK2,
KCNN1, ZNF519, COG2, CENPH, ZSWIM4, AKAP3, RUNX3, LGALSL, ESF1, CCDC134, CKLF-CMTM1, ARHGAP21, JMJD4, UBE3C, RTRAF, INTS14, SCGB2A1, CD80, ID2, CFAP61, PRSS55, ANO9, CPNE6, MDK, PLCH1,
MTARC2, CFL1, NSUN5, PATL2, ADHFE1, RXFP3, DHX9, APPBP2, SPAG6, SIX5, EMC1, CEP95, CEP19, TROAP, ZNF91, PLEKHG7, FER, BCAP31, RPP40, DBT, DDHD2, HLF, RNASEH2B, NELFE, LCN6,
TNNI1, UBASH3A, ANKRD2, DPM1, IP6K1, HSD11B1, RPL28, DENND4A, FOXO1, TMEM170B, UBA6, MAGEB1, B4GALNT1, HSPA9, ACTN4, PTCRA, RND2, SSH1, MRPS35, IQCF2, DHRS4L2, SLC49A4, WT1, GSPT1, ARHGAP32,
TMEM242, MECP2, C1orf174, LGALS1, NVL, TET3, SLCO4A1, TAFA3, APOE, ZHX2, CYB5B, ANKLE1, TOMM22, HSD3B7, PBX4, RABEP2, ZC3H11D, NES, ZNF275, IFI27L1, PRIMPOL, OBSCN-AS1, ZDHHC3, FCHO1, FGF11,
CCS, KLHL35, IDNK, VMA22, RPS14, MRPS31, CAPNS1, RHBDD2, TOPBP1, IGKV2D-29, TANGO6, GDPD5, N4BP2, PPIA, MRTFB, TRIM66, PHF24, CLN5, IGLV3-12, GSTM1, COX7A2L, FCF1, SPATA13, ARNT, C22orf46P,
KCNB2, TNIP2, DYNLRB1, RNF8, ANKRD54, ZNF319, TBL3, TNNT2, C1R, WDR83, MTRR, ARL16, ORC3, MUS81, PHAF1, OGFOD2, CEMP1, MFHAS1, FAM20B, GLDC, PMCH, ATP9B, TBX15, SAC3D1, COA7,
METTL5, ZFAT, SNW1, VAMP4, MCRS1, FBXL6, POLR3H, ANKS3, CSRNP2, NEK2, F13A1, TRMT13, ANKIB1, NR4A3, CLHC1, THOP1, ATG7, SRGAP3, INS-IGF2, ASB4, ITPR2, OR52E5, TP53, FDX2, ZNF544,
CLDN14, ODAD1, MNX1, CDKN2A, JSRP1, CROCC2, TULP4, TEKT5, SBF2, FOLR1, SLC30A5, APOBR, TAF11, FGD3, ELF4, C17orf75, CX3CR1, WSCD2, UPRT, FAM111A, FZD9, LNPEP, CYB561A3, PDE4B, SOBP,
CARHSP1, CEP164, TMEM14A, SH3YL1, ADARB2, FLII, SKAP1, LRRC23, S100A2, FAM187B, ZBTB14, ARL2-SNX15, MEGF10, TLDC2, POU3F1, WDR90, PTPA, ASDURF, ODF2, KDM2A, FMR1, HMMR, DLG1, TAF4, TAMM41,
ST3GAL3, ISG20, DHX30, ZNF280B, PPP1R13B, PEX5, UBA5, UBXN11, USP30, ADGRE2, ACSS2, LRGUK, CHRNB1, SFTPD, FIBP, ZNF350, LRRC1, FSCN3, HYAL3, ARLN, MYL11, VGLL2, ZNF394, C12orf42, ABLIM1,
NMB, ACVR1C, TMT1A, CXCR1, KCTD20, SLC22A4, FOXJ1, FAT2, HMSD, DDX60L, ABCG1, WASHC2C, ASXL2, MACC1, CRLF1, HIGD1A, BMP7, TMCC2, KCNK6, MTMR12, PGD, RNF122, ZNF449, AGPAT3, NDE1,
SH3BP1, FAM227B, MAPK10, GPR88, ADAM8, EXOC4, CSF2RB, TTYH3, ZNF414, OSTC, GPR21, LPCAT1, THRA, STRBP, OSER1, ERI1, TTK, WBP11, USP49, TMEM39B, CCNB3, ARHGAP9, MAP3K4, TCF24, CHCHD2,
APBB2, COX5B, GINS4, HMGXB3, URB1, UPK2, FHIT, DUSP4, DEPDC5, TRBV6-1, TUT7, GRHPR, RPL17-C18orf32, ASAH1, WNT7B, RPS15A, TMEM216, CLCN7, FOXS1, LIG1, WDR31, DNPEP, COL9A2, TSPOAP1, PPP1CA,
PRLHR, LY6K, ZDHHC15, ARHGAP6, CMPK1, METTL22, BBS9, OR7A5, LYPLA2, DYNC1I1, RBM23, CYSLTR1, IMPA2, RAMAC, PRPF38B, TIMM23B, STX17, NGRN, MARVELD2, ALDOA, ZC3H11A, CD3G, DHX34, GINM1, IGBP1,
IQCH, BRPF1, TZMP1, AQP6, TXN2, CGNL1, BLMH, FBXO41, NUDT5, LEMD2, RCC1, SLC60A2, NAP1L4, TRAJ30, RNF10, COMMD4, NFIL3, SPATA6L, ZBTB25, KCNJ5-AS1, SLC2A6, PRSS57, SH3RF1, PLAG1, SENP1,
AFF2, MAN2C1, SOCS2, ZNF223, EZR, TRBV29-1, RGS1, ID3, SLC7A1, SEC63, USP39, ZC3H3, DENND6A, TRERF1, SCYGR10, WNT1, LARS1, NUP85, APBA3, TBC1D30, ASIC1, SMG6, C6orf52, SRBD1, KRTCAP2,
GNPTG, ZNF484, COPZ2, CDC23, SEPSECS, TRIM62, CFAP418, NPEPPS, MRPS34, IKZF2, LITAFD, ZNF320, KCNN3, IGLV1-40, THOC7, ANAPC2, KCTD16, TIGD7, USP11, SOCS1, ROBO3, VASH1, CCDC34, DHRS7, DENND3,
C11orf86, ZNF41, CEP104, NOL10, EIF6, NLRP2, LMAN2, CAPN14, USP4, DCAF17, HJURP, SLC30A1, PLEC, TMEM219, MBD2, TBC1D14, C3orf86P, SNTA1, MAN2B1, SCAMP3, ANXA5, ATP5ME, ASB7, DNAI3, VAMP2,
ACACA, SNX2, ING2, FSCN2, CFAP96, DHRS12, UBE2V2, RPS2, SLC4A7, BORCS5, CCL11, C3orf62, CIMIP2B, USB1, TTC21B, GRPEL2, TRIT1, COX20, BLOC1S5, EEF1D, PUDP, EFNA5, PCIF1, ZNF596, AP3S2,
HDAC6, MCPH1, ENTR1, BCKDK, SMARCAL1, ZDHHC1, PLK3, CDKL5, IGLJ3, ITGA7, GPR157, CLK1, NUB1, ZNF780B, TRUB2, BBOF1, BOD1, MGAT4A, DPYSL3, TCAF1, CORO2A, PPTC7, PLEKHM1, CLIP4, ANO7,
MIEF2, SH3BP2, CERS6, PYCR1, KREMEN2, ROMO1, TMA16, SAFB, POLR2F, HSPA2, PAN2, DNHD1, DUSP16, DCSTAMP, EPDR1, NSMAF, EPHB1, GPD2, RPS26, ARL5B, TNKS2, TMPPE, BPGM, USP7, MEGF6,
PFN4, BRAT1, CHAF1A, TRIB1, PDE7B, PCTP, DIDO1, CD180, CCNT1, ZNF816, ADAP1, RNF225, TAF5L, DLGAP3, PANK2, KCTD9, ABRAXAS2, NT5M, C14orf132, MRM2, TMEM65, DMXL2, CNOT1, STK36, PDHX,
ZNF641, KLHL9, HSP90AB1, NFKBIA, LCA5, PDLIM3, RAB6A, APOO, ZNF407, XXYLT1, AUNIP, NXPE3, CCDC150, PDGFA, NFE2L3, HAS3, KCNA1, WDR6, GLOD4, HENMT1, GABARAP, BRD10, CTR9, GDF15, SLC16A14,
FKBP2, TMEM62, COMMD1, NKAP, TMEM256-PLSCR3, PSMC6, IRF2, FURIN, BCAR3, BAG4, TTC9B, KLHL27, ZBTB35, PLD4, GEMIN6, MTHFD1L, SRSF8, RPUSD2, COTL1, GSR, HTRA2, GNPDA2, MAEL, ZNF292, CIBAR1,
TNFSF10, ZNF485, PHLDB1, CAMK2G, ALKBH7, PGM3, TOP2A, TPX2, TET1, DNAH17, STOX2, EEFSEC, SSH2, EPB41, PLEKHG5, STXBP6, MBNL3, CREBBP, FANCE, IKBIP, SOCS4, HPS6, COLGALT1, RAB39A, ZNF169,
PAGR1, TMEM201, CDCP2, PSMC1, RTL3, MYEOV, SNIP1, USP47, MRTFA, MYLK3, TMEM185B, ATL3, AP3S1, RPLP1, RNF167, NTNG2, MARK4, UCP2, SMC1A, CDC27, ZNF48, RBM6, ATP5MJ, GPATCH11, NFATC1,
COIL, TEP1, SNX1, HMGB2, RPS4X, CAP1, SLC7A4, RANBP6, ZFP41, LARP7, FRG1, SHPRH, VOPP1, TSPAN13, SIRT1, CNNM3, SLC26A2, DIS3, GPR101, RIDA, DAPK3, BIK, SDE2, TMEM163, MSANTD4,
ACTR8, TSEN34, CD300LD, BAP18, RIPOR3, NIPAL1, EFCAB14, DOCK5, RFX3, IFT70B, TMEM45A, SASH3, PCSK6, ANGPTL2, TTYH1, PRKAR1B, PIGG, CCDC78, CHIC2, ZNF35, ITCH, KREMEN1, FOXK1, GATD3B, ZNF101,
TEDC1, G2E3, APEX2, PCDHGA12, SNRNP35, RAD54B, NFRKB, FAM114A1, PAAT, BTNL3, TMEM105, PHACTR2, VDR, SSR4, DPP7, PDE2A, BABAM1, DDX51, SLC9A5, COMMD10, EEIG2, GAMT, COL9A3, CDK5, MTCP1,
TNS2, ZNF254, ZDHHC11, COQ9, ZNF628, METTL21A, VIM, ABTB2, FDCSP, ARMC10, CPEB4, POLD3, GAST, EPS8, ISG15, RMND5A, NALCN, GJB2, FBXL13, NOG, CD86, SIGLEC10, ASB2, TEPSIN, ZNF346,
PURB, PHLDA3, LRRK2, LRRC3C, DPP8, PPIE, RSPRY1, MITD1, ERH, KLHL29, ID1, SH3BP5, WSB1, BPHL, POLR3F, DYNC1I2, VPS33B, FBXO25, CIDEB, RHOA, SPN, ZNF599, MAGIX, PSMC2, GAL3ST2,
SMARCD3, TMEM239, SACK1G, PPP2R3B, TRAF6, ACTB, TMPRSS3, PNRC1, CMTM6, EMC4, CDR2, NFYB, ZNF487, BCL2, UGGT2, SMARCA4, MESD, STX18, SFTPA1, IL15, RTN4, UNKL, AP1G1, SMAGP, IL12B,
E2F2, RORA, RLIG1, CENPE, ANXA9, ARHGDIA, TM9SF1, SLFN12, STAU2, LNX1, KLF3, GMPS, GPR137B, MRPL1, CRACD, SPHK1, TET2, COX17, NUCB2, NDUFA11, ATG9B, INPP1, HDAC10, CACNA1D, CCL15,
B3GAT3, SLAIN2, TIMM8B, FBXO31, MIGA1, NCOA7, KPNA6, LYRM4, AKT3, TMSB15A, CWC25, NXT1, TMX1, PLA2G6, ARL2, ARHGEF2, BUB1B, TNFRSF13B, PIKFYVE, WDR26, SUDS3, DIPK1A, NPR2, GOT1L1, PCDH1,
DYNC2I1, EEF2KMT, GTPBP6, ILDR2, NCOA1, EIF3A, NDUFA13, FBXO33, ARAP1, SELENBP1, MRPS14, TTLL12, MMACHC, CDIN1, SCNM1, FANCB, ATF2, PDCD6IP, TSPO2, SLC41A3, TAF10, CLDN23, DHX8, ATP8B2, TNNI3K,
CDYL, GMFG, CHMP3, CCNDBP1, HID1, ZBTB37, TRAJ17, LOXL1, CSF1R, C6orf89, PRICKLE3, SCFD1, MYBPC1, SIGIRR, VMP1, NHSL1, AKR7A2, ZFP69, ZFYVE16, PPCS, BRCA2, NBEAL1, DTNB, KIF9, HLA-DRB1,
OGT, AFG2B, ZBTB41, MXRA8, CPLX3, CDHR1, UHRF2, EIF5B, RPGR, CEP70, DNAI4, ASPHD1, SNX33, ADAM11, TP53I11, SYCE2, CCDC12, NUP50, MOB4, DHRS1, S100A3, FKBPL, RPL30, PNPLA3, TSLIG1,
DGKZ, ANKRD18A, CHMP4A, HMOX1, LRBA, SLC27A3, CAPRIN1, NFE2L1, SPIRE2, FSTL3, MACROD2, CDC5L, SLC6A6, ZDHHC4, SAMD13, LOC102723971, BICDL2, AIF1, KY, STUM, LSP1, NKX2-5, UQCC4, SMIM3, UBASH3B,
TJAP1, HACD3, DHDDS, CD99L2, SNX30, MAP2, TRPM7, HSF4, ANK3, BRF1, CTC1, EGLN2, LAMTOR3, PLEKHM3, RNASEK, PHLDA2, RNASE4, RNF40, TTF1, NARF, AQP7, PLSCR3, PAFAH2, PPP2R2A, IST1,
GALK1, RFX7, PHC3, PTRHD1, ATG12, TTC8, TYRO3, HERPUD2, TOR2A, DNAH8, RBP5, SLC30A6, TFRC, TRAJ5, SSPOP, FAM89B, ORMDL2, HSD11B2, ULK4, WRN, FOCAD, ECI1, HDAC5, GAR1, CCDC159,
SLC15A4, PLEK, PLAGL1, POU2F1, PPP1R2, HPN, KLHDC10, CRIP2, POLR3G, EDARADD, C5orf15, CDK8, MCM3, GLOD5, CUEDC2, MRPL21, CAMP, SLFN5, C2orf92, THTPA, SLC39A11, CENPI, TBCC, KAZALD1, CYTH1,
PPARD, KIAA0040, CDK5R1, CNTD1, GGCX, BSCL2, COL4A2, C1RL, TRPC4AP, C3orf36, SUPT3H, ZNF286A, MFSD6L, C8orf44, TRAPPC11, RNF115, TRMT5, PSME3, GATM, ZNF33B, LRCH4, GRK4, DAXX, TAF1, GKAP1,
SERPINF1, CBFB, TVP23A, KIF14, IDH3B, HSD11B1L, ZNF665, EIF4EBP1, TRMT61B, COQ10A, FBXO24, RPL18, MAGOH, MRPS23, PRPF18, SDR39U1, SUMF1, ASNS, KLK2, MYL6B, GRPEL1, DCLRE1B, ZNF653, ZBTB45, ALLC,
PIP5K1A, UBXN6, C5orf24, FOXO6, HDAC7, SYS1-DBNDD2, DLL1, BRD3OS, PLA2G15, KMT5C, ZSCAN16, ATPSCKMT, C1orf50, RPL36, BTNL8, KLB, MYH9, DDN, MAP2K5, CUL4A, ATXN2L, MAP4K1, RAPGEF6, ZBTB33, GID8,
RGS14, PLXNB2, RND3, ERMAP, RAET1L, DMTN, MTERF3, LIMS2, PPM1G, SNAI1, PRTN3, ELP4, SEC11A, STRIP2, ING5, PALLD, AGO2, ABCE1, MRPL18, LRRC59, DUSP8, CCDC186, CLPX, NRARP, ZNRF1,
PRPF6, PPP4R1, PRMT1, FTO, ZC3H15, HINT3, FKBP4, LPP, FXYD5, PDIA6, ELL3, TRAFD1, CDCA2, ILKAP, GFM1, PLCD4, MAP3K10, ZNF215, OR52N2, PRND, TP53I3, RABIF, RAB3D, CTRB1, TRAJ14,
CCDC85C, CFAP45, NKTR, DUS3L, MAVS, TENT5B, NAGK, POLR3E, TIMM10B, DMAC2L, ATG101, HOMEZ, HES2, CFAP77, ZNF331, OGDHL, SLC7A11, ACOXL, PRKAR2A, THAP6, PMPCA, CBR3, SPAG1, ABHD6, HTATIP2,
QDPR, GLMN, GP1BA, RUNDC3B, KIAA1549, TNNI2, DTNBP1, FOXRED1, H2AC4, VIL1, ZNF8, TSC22D2, TMEM101, CUL5, GTF3C5, PINK1, SSBP4, SYNE2, SLC2A1, GPR87, GLB1, GALNTL5, CTSC, SLC38A10, KRT2,
ANKRD27, MEI1, CGGBP1, MOGAT2, ZFR2, CCNYL1, APCDD1L, RNF216, LCE1B, TMEM184B, GALNT3, HNRNPH1, NOL11, VARS1, DUSP1, SMUG1, PLPP5, NME2, CIAO2B, SENP2, YWHAH, HEPH, TSPAN32, CD82, MICB,
SMIM30, TPM2, TRAV13-2, AUTS2, ATG5, MYBL1, FASN, BYSL, CDK2AP1, SLC10A2, SPOCD1, GNA15, IL23R, PEX3, SMARCA5, RPA3, DPP6, CCDC102A, ZFP14, SLC1A2, DNAAF8, SLC11A1, KCP, PCBP1, RPS5,
WWC3, MICOS10, RPL9, TOMM5, PDE1A, SNRNP70, TMC4, RNF6, ENOX2, DLC1, TRIM28, NBEA, DFFB, FGFR2, ECHDC1, SCPEP1, STIP1, JAK3, KDM1B, NTNG1, ACTR6, MYL12B, ZNF788P, MYB, CTXN2,
RPL7L1, KCNK12, VPS26B, HMGN1, MAP1LC3B2, SLC26A11, FAM114A2, RB1CC1, CIC, FIS1, CEP112, YWHAQ, PITPNB, ACOT2, RAB27A, SP140L, ANKFY1, NHERF2, REEP6, OGA, TM4SF19, TXNDC9, INTS9, MAFF, IFIT1,
CCDC120, ESS2, CTSS, CYB5D2, SLIT1, IFIH1, TMEM74, GAD1, PTGES2, ILDR1, LY6E, WDR73, EPHA10, MIDN, OAS2, DCTPP1, CD44, SOWAHC, IL5RA, ZNF540, EIF4E, CD14, PDZD9, CPA5, ARSK,
MOAP1, JAML, MISP3, IRAK2, DIS3L, FOSL2, NPW, ELOVL6, PIP4K2B, IKBKE, MICOS13, TIMCC, ACBD4, ALDH2, GBP1, NDUFS2, PLCD3, RPS6, ERI3, SERTAD1, LUC7L, NR3C1, PIK3R4, IPO8, RNF157,
SMC3, HECA, HAX1, ATPAF1, YARS2, PASK, MT3, OGFOD3, PHC2, MVB12A, COPE, RASGEF1B, TRAJ42, FBXW7, TAS2R39, WEE1, TCP11L2, ATIC, ODC1, DYNLT2B, PREPL, AHCYL1, CYP1A1, TMEM100, EVPLL,
TCF3, REV1, CSE1L, PLAC8, RNF227, ATP13A2, SOAT2, SHMT1, SART1, SLC35E2B, UBALD2, FBP1, BLOC1S3, GNE, ARAP3, PPP5C, JAK2, FKBP5, PIGX, MSANTD1, C7orf25, IKBKG, BCORL1, SECISBP2L, AKAP10,
CMIP, SHANK2, GET3, ELAC2, TMEM185A, LARGE1, GSK3B, DPF1, ZBTB44, ICAM5, ITGA3, RNF215, KDM2B, ACP6, SUCNR1, CEP78, ZNF585A, KDM6B, CRK, TFCP2, UBE2D2, MCRIP2, EHMT2, ZNF774, CHMP4B,
ARGLU1, CCAR1, HABP4, POP7, CPXM2, DKC1, PALM2AKAP2, FIBCD1, SMIM20, CHRM1, SLC25A3, PINX1, MRPS17, PPP2R5D, EIF4A3, ARPC1A, ZNF185, SPATA12, PPA2, ZHX1-C8orf76, ZNF180, RETREG2, PRC1, GALNT6, PCDHGC5,
RPL39, ERGIC2, PRR12, KIAA0232, MAP3K11, GCC1, ZSWIM5, VSTM4, ABI3, SUCLA2, CLCN1, TNFSF4, GOPC, ERF, GEN1, KAT2B, SHC4, SLC7A8, ZBTB48, BCL2L12, ZDHHC13, ZBTB5, ABCG4, NEU4, RPP25L,
SEC31A, RANBP10, APLP1, KLK10, CAPG, PCF11, IFT22, CLTB, AP4M1, MCAM, GAS1, ACADSB, IRGQ, DCTN5, PPWD1, ZNF549, ODAD4, GGNBP2, CBX7, CDV3, NKX3-1, GDA, AKNA, YIPF2, CHD8,
KIF1A, THBS4, MPP7, GPR3, ZNF202, MANBA, FSTL4, TEX264, GNB2, BATF2, RAD21, MEX3A, DMWD, SSRP1, FAIM2, FAM216A, FRZB, VRTN, PSRC1, SYF2, AKAP5, MGAT1, KLHDC9, ADAMTSL5, ELK1

Transcription factor: EBF1 (EBF transcription factor 1)
